Set: MP_ABNORMAL_BRAIN_MORPHOLOGY
Species: Mus musculus
Database: MSigDB 2026.2.Mm, Mammalian Phenotype Ontology
Description: any structural anomaly of the brain, one of the two components of the central nervous system and the center of thought and emotion; controls coordination, bodily activities and the interpretation of information from the senses (sight, hearing, smell, etc.)
Exact source: MP:0002152

Members (1765):
Foxj1, Snx3, Enah, Arl6, Hoatz, Gm42742, Vps29, Slc35b4, Chmp2b, Chn2, Ppp1r9b, Xrcc4, Gdi1, Slc1a3, Alg3, Pak1ip1, Scg5, Lrrtm4, Dnajc30, Plcb4, Gaa, Sox21, Gpr37l1, Grip1, Gpr37,
Hhat, Negr1, Cdh2, Gldc, Neurod4, Folr1, Cyp11a1, Ocln, Dlx5, Nr4a2, Tfap2a, Psen1, Pappa2, Gtf2ird1, Hira, Zbtb20, Coq7, Atp6ap1, Taok1, Pkmyt1, Tfg, Dnai1, Pitx1, Cetn2, Fa2h,
Slc17a5, Cpap, Slc39a4, Gbx2, Zfp597, Brinp1, Cep135, Tmem138, Peg3, B9d1, Sil1, Camsap1, Gabra5, Serp1, Mdh2, Commd1, Dlx2, Atoh7, Atxn7, Kdm4b, Rab18, Atg4b, Acp2, Cadps2, Usp22,
Ssbp3, Pole2, Fzd3, Hpca, Insm1, Rybp, Amot, Spred2, Wdr45, Mrpl3, Ucp2, Dpcd, Fkrp, Rab10, Cdk5rap2, Ccr6, Kif20b, Chrnb2, Gxylt1, Ppp4c, Lipa, Arnt2, Phyhipl, Grin2b, Oxtr,
Epm2a, Ncoa1, Kras, Pigq, Tbx20, Wdr11, Grn, Hcn4, Spin4, Sptssb, Tbx19, Tmem108, Ache, Mapk8ip3, Srr, Slc31a1, Atxn2, Faf2, Cntn1, Rpgrip1l, Slc6a8, Reep1, Crim1, Btg1, Mid1,
Ddx3x, Lrrk2, Fbxo41, Cwh43, Med1, Pelo, Robo1, Slc4a10, Lats1, Duox2, Hnrnpa3, Mtor, Mybphl, Wdfy3, Sox10, Tubb4a, Tafa2, Tdg, Cntn6, Rab39b, Csk, Dmrt3, Cc2d2a, Agtr1a, Ivl,
Spn, Xpnpep1, Nf1, Asah1, Cripto, Ywhaz, Myorg, Stxbp3, Tk2, Sh3pxd2a, Ephb1, Cep41, Wnt4, Myt1l, Cd36, Mlst8, Csf1r, Tpx2, Stub1, Dgkb, Clcn7, Map1b, Kat2a, Ptpra, Slk,
Kif14, Zdhhc5, Rsph9, L1cam, Lrrtm1, Igsf1, Dedd, Smg1, Msx1, Nkx2-1, Ehmt1, Ccm2, Mapk8ip2, Arhgap44, Tmem63c, Cdkn1c, Prrt2, Trp53bp2, Thap1, H1f10, Sufu, Pnkp, Sfrp1, Cfap57, Bhlhe22,
Gt(ROSA)26Sor, Fmc1, Pax2, Katna1, Tcf20, Lgals1, Kptn, Akap13, B4galt2, Nmnat2, Bax, Fes, Ninj1, Tnik, Pax8, Arfgef2, Celsr1, Lamc1, Six1, Rnd3, Zdhhc3, Bmp6, Bcan, Atat1, Odad3,
Gm5544, Abl1, Thra, Prelp, Mir124a-1hg, Nme5, Crlf2, Cnbp, Pcdh19, Pex7, Cux2, Alx1, Bag6, Spg11, Casp3, Hexa, Idua, Bid, Mtx1, Cpeb3, Abcb1a, Cul3, Arap3, Pigu, Ebf2,
Rbfox3, Pirb, Lif, Nipbl, Aldh4a1, Ubqln4, Prok2, Adgb, Vldlr, Strbp, Bex3, Epha4, Casp2, Scube1, Sgta, Rabl2, Gsx2, Col10a1, Cnot9, Ywhae, Brca1, E2f5, Dnaaf3, Axin1, Slc29a4,
Khdrbs2, Mycn, Gjc2, Atp7b, Marveld1, Dpysl4, Slc40a1, Cgn, Ift172, Pitx2, Fkbp8, Rnf180, Slc39a8, Echs1, Hltf, Kcnn2, Galc, Clcn3, Npc2, Cln5, Egr2, Col4a1, Prdm15, Pax6, Chtop,
Ndst1, Or10a4, Foxn3, Ap3b2, Dnmt3a, Men1, Selenbp1, Cln3, Plaur, Nek1, Smarcb1, Vcl, Itpr1, Twist1, Tet1, Ptbp2, Rb1, Ghrhr, Arhgef9, Hmx3, Spag6l, Pex2, Herc2, Nrcam, Chp1,
Piga, Golga2, Foxc1, Dagla, Sf3b4, Lrrc56, Foxo1, Tmem161b, Dpysl5, Npy1r, Cep164, Myo9a, Uchl1, Cyp27a1, Dab1, Krt1, Arhgap11a, Pdyn, Pycr2, Hsd17b7, Fbxw18, Jam3, Rhot1, Tmem176b, Dlg5,
Lifr, Mapk6, Ap3b1, B4gat1, Fezf1, Plxnb2, Cabp4, Stambp, Atp7a, Sparcl1, Gnb1, Cadm1, Il6st, Rbl1, Hdac2, Steep1, Bcl2l2, Plcb1, Cert1, Smpd3, Sema7a, Coq8a, Pdzk1, Ndufs4, Slc9a6,
Drc1, Slc30a10, Tmem237, Fabp7, Foxp2, Arid1b, Nfia, Dlx6, Cga, Asns, Or8a1b, Dnm2, Mt3, Lynx1, Xrcc2, Fig4, Mbd1, Myo5a, Htt, Vim, Lrrc4b, Btbd9, Folh1, Npm1, Vac14,
Dbx1, Dnm1, Xrcc6, Agt, Ccdc85c, Kif2a, Pdzd8, Sh2d3c, Bmp4, Gabbr2, Ssbp2, Adam17, Zswim6, Susd4, Wls, Gal3st1, Igf1r, Cit, Slc20a2, Ttc21b, Cilk1, Acbd5, Eef1a2, Pthlh, Tkt,
Klf7, Ppm1h, Dmd, Crebbp, Mks1, Robo3, Tiam1, Ctsf, Rad50, Nr6a1, Ttll1, Ctnnb1, Tmem151b, Pth1r, Arhgap35, H13, Lig4, Anxa1, Slx1b, Zmynd11, Eef1d, Anp32b, Upk1a, Apc2, Reln,
Spock3, Bbip1, Mir199a-2, Phyh, Atp2b2, Ppargc1a, Cmpk2, Chmp1a, Pacsin1, Clec1b, Ctsd, Tceanc2, Mtf2, Ago2, Rdh10, Zfp462, Trim9, Gnpat, Stra6, En2, Efnb1, Arl5c, Nr1d1, 1600014C10Rik, Ptpn20,
Prl, Msl1, Pantr2, Stil, Camsap2, Adamts4, Gdf7, Clec16a, Fzr1, Mapt, Dnai3, Prickle1, Sptbn2, Bmi1, Opa1, Gpr85, Odad4, Eif2b5, Selenot, Katnip, Ppp1r35, Meis1, Ankmy2, Klhl1, Apob,
Rgn, Lhx8, Gap43, Pkdcc, Brd2, Neurog2, Zfyve26, Cstb, Smad1, Hydin, Apaf1, Lipt2, Scn1a, Kif7, Gria2, Gclm, Mgrn1, Ambra1, Zic1, Polb, Got2, Pik3ca, Camk2a, Tmed10, Pomgnt2,
Eif4e2, Tardbp, Pard3, Cttnbp2, Zranb1, Hibch, Ccnd2, Stk36, Luzp1, Shank2, Isl1, Celsr2, Mbd5, Sptbn4, Mcoln1, Tubb2b, Filip1, Chrna7, Lrp8, Hsf1, Taok2, Pepd, Afg3l2, Napepld, Add1,
Jun, Mtf1, Lrp1, Vangl2, Cab39, Llgl1, Pura, Cntfr, Hfe, Hectd3, Smarca1, Sema6a, Erf, Smarcc1, Alg13, Peds1, Nsmce2, Ireb2, Kif3a, Hcfc1, Cfap43, Ptpn6, Usp18, Zfp521, Hhex,
Cecr2, Ogt, Dclk1, Zfp503, En1, Hsd17b4, Tgds, Marcksl1, Aspa, Grin2c, Pdk2, Klf3, Shank1, Pde11a, Ncor2, Arfgef1, Kif27, Nr2e1, Ptprs, Hoxa1, Tcf7l1, Clcn2, Ap3m2, Abcd2, Calu,
Nsmf, Slc30a9, Kmt2d, Copb2, Gnptab, Atm, Mir592, Pomgnt1, Srebf2, Cacna1c, Sptan1, Dnah5, Tomm7, Efcab3, Eif4h, Adh7, Fads1, Wnt1, Kat6b, Uggt1, Tert, Disc1, Csmd3, Itm2b, Slc2a8,
Sp9, Gprin3, Nedd9, H2-Oa, Plp1, Kit, Tbata, Wdr4, Esr2, Gas1, Pkhd1, Ndn, Insyn1, Otx2, Cables1, Smad9, Cxcl12, Cers1, Acvrl1, Shtn1, Or51e2, Smad5, Gdf6, Trpc3, Rspo1,
Ccdc124, Cp, Myh9, Ckb, Mecom, Atp6v0a1, Nbea, Pi4k2a, Asic3, Klk8, Marcks, Ank2, Pik3r4, Hsd11b1, Rela, Tbc1d7, Trib2, Kndc1, Slc1a2, Dscam, Mns1, Ctbp2, Rnf111, Magoh, Immt,
Fshr, Ptf1a, Nefl, Tubb3, Pcm1, Hap1, Cacna2d2, Dlgap3, Snap25, Rxrg, Afdn, Csnk2a1, Wasf1, Trpc2, Pomk, Pfn2, Neurod2, Doc2a, Olfm1, Kdm2b, Disp1, Fuca1, Ndufa1, Eloa, Prmt3,
Skor2, Laptm4b, Kif19a, Bbs7, Pten, Rgma, Ybx1, Sspo, Nlgn3, Hsd17b2, Id4, Strada, Rere, Dag1, Trmt10a, Vps13a, Spred1, Hand1, Shisa2, Ppm1l, Ttl, Vax1, Arsg, Pcsk6, Slc25a12,
Lemd2, Ski, Tdo2, Gpld1, Dffa, Pogz, Atg16l1, Igf2r, Thrb, Rpl31, Cep63, Adnp, Ndufb5, Dab2ip, Chrna6, Atp11a, Wasf2, Kl, Tctn3, Vegfa, Fign, Cckar, Ythdf1, Pvalb, Syn2,
Sox1, Cfap91, 2310061I04Rik, Ophn1, Fbn2, Prnp, Rasa3, Ten1, Ccr10, 4933434E20Rik, Ptch1, Serping1, Efna2, Ldlr, Slc25a20, Bloc1s2, Coq6, Srrm3, Ipo9, Efna3, Faah, Trip6, Ddr2, Kcnq3, Cbarp,
Creld1, Kitl, Pbx1, Glb1, Hirip3, Pign, Esr1, Pou1f1, Kif1b, Vps35, Rpl27a, Traf6, Bckdk, Pds5a, Gmfb, Itgav, Gpr101, Dync2h1, Taar3, Scyl1, Ncaph2, Cacng2, Gulo, Patz1, Ube3b,
Lnx1, Pou4f2, Coq9, Lrpap1, Tead1, Cir1, Zdhhc7, Cspg4, Ankfy1, Adcy1, Ccdc39, Cntnap2, Tubg1, Vcp, Chrm1, Ube3a, Cers2, Stam, Emg1, Vmn1r49, Nrdc, B2m, Adcy9, Slc38a8, Notch3,
Hivep2, Apc, Fgf8, Tnf, Twsg1, Neurod1, Cdk4, Ncoa7, Zfp365, Mboat7, Trpm6, Lias, Hmga2, Mc5r, Phf21b, Nampt, Kalrn, Zg16, Ranbp1, Pibf1, Fzd4, Arhgef15, Zic3, Iqsec2, Rps6ka5,
Ift52, Trim47, Celsr3, Il20rb, Lrrcc1, Cbln1, Psph, Micu1, Sorcs2, Ngf, Ghrh, Ugt8a, Tfap2e, Gabrb3, Phox2b, Crkl, Ptpn9, Zdhhc9, Polrmt, Hnrnph2, Pex11b, Arcn1, Ephb2, Rreb1, Atp8a2,
Aqp4, Tub, Col18a1, Ppard, Ak8, Pde6a, Enho, Pafah1b1, Ptma, Edaradd, Clp1, Hipk2, Kidins220, Phf20l1, Lhx2, Mast1, Zdhhc17, Adgrg1, Rtp1, Smo, Morc2a, Colec12, Hgs, Flvcr2, Adgrb1,
Pcdh10, Ints15, Prdm8, Cd247, Lmx1b, Thoc2, Marchf7, Pitpna, Cdk13, Alg10, Pros1, Frem1, Prkab1, Synpo, Tor1a, Srrm4, Otc, Ascl1, Rnf19a, Atp1b1, Fuz, Atg5, Pax3, Tshz1, Lrp6,
Gnptg, Gas8, Sema6b, Itsn1, Unk, Entpd1, Bbs1, Snph, Gas2l2, Efnb2, Slc33a1, Mplkip, Dsp, Kdm6b, Gal, Zbtb18, Gpt2, Ppil1, Syngap1, Stard9, Ube4b, Ebf3, Hmbs, Tgif1, Agl,
Dync1h1, Ngfr, Bicd2, Itga6, Fscn1, Foxh1, Cnnm2, Inpp4a, Dbn1, Mcl1, Zeb1, Qprt, Grik5, Sptb, Megf10, Slitrk5, Crmp1, Itgb1, Carm1, Pik3r2, Aars1, Sorl1, Slc1a4, Tcf4, Rnf112,
Nav1, Notum, Nsdhl, Syt9, Ptms, Pdgfra, Rnf10, Dync2i2, Pitx3, Otx1, Akt3, Jakmip1, Ddit3, Ass1, Serpine2, Cmip, Npas3, Aga, Sall1, Col2a1, Nr4a3, Cend1, Dst, Tph2, Pou4f1,
Emsy, Pex13, St8sia2, Olig2, Pierce1, Rexo1, Tal2, Junb, Atxn3, Slc6a3, Tdp1, Syk, Glmn, Pole4, Dner, Tshr, Prmt7, Lmnb2, Maz, Sptbn1, Pfdn5, Mdm4, Ahi1, Msi1, Clxn,
Rala, Ncoa6, Caln1, Lrfn2, Npat, Lhcgr, Srgap3, Ccser2, Cfap53, Sod2, Pcsk5, Hes1, Cep55, Hesx1, Decr2, Fbxw7, Bag5, Ston2, Phox2a, Actn4, Cdkn1b, Usp14, Wnt10b, Dennd1a, Pianp,
Cpt1c, Fat1, Aatk, Robo2, Nfib, Rtn4rl2, Mib1, Prdm16, Sim1, Stmn1, Sacs, Atxn2l, C1qa, Egfr, Tnr, Trp73, Cnga2, Pfdn1, Enpp2, Fgf15, Lbr, Fbxl3, Minpp1, Dclk3, Pink1,
Tctn1, Ccdc92, Pgap1, Itpr3, Agpat1, Foxi1, Pde4b, Dnaaf2, Tnfrsf21, Tmem94, Gpr83, Porcn, Trim67, Tpp1, Prop1, Npc1, Discn, Dkk1, Cacna1g, Prkcg, Tpbg, Tnfrsf11b, Ssr2, Mtcl1, Slc25a46,
Clstn3, Rad9b, Sp8, Scn8a, Syn1, Ccdc88a, Galt, Chd8, Adgra2, Spef2, Grhl2, Celf4, Pcmt1, Gba1, Frem2, Eid1, Fbln1, Gli2, Rora, Msi2, Tent5c, Sema4c, Gata3, Tuba1a, Gucy2d,
Basp1, Chrna4, Cacnb4, Atf2, Pkd1, Sox2, Dnaaf11, Adamts20, Prex2, Ncam1, Gad1, Prkd2, Maoa, Psen2, Hspa5, Epha7, Ap4e1, Nsun2, Chl1, Inpp5a, Sox4, Camk4, Nme7, Numb, Plxna3,
Tubb2a, Phgdh, Dll3, Plaa, Akap12, Ntn1, Mthfr, Katnb1, Chst11, Clptm1, Cdkn1a, Fubp1, Hgsnat, Lpo, Dlc1, Fmo5, Cfap54, B9d2, Tiprl, Fmr1, Col4a2, Pole3, Dyrk1a, Arhgap5, Gfap,
Qki, Neu1, Bcl2, L2hgdh, Wnk1, Jhy, Sema3a, Dcc, Rbpj, Thap11, Atp1b2, Otulin, Hcar1, Ebf1, Dgcr8, Kcng4, Letm1, Frrs1l, Abl2, Csf1, Shh, Trio, Cfap70, Dnaaf5, Olig3,
Rap1gds1, Kif3b, Phf2, Bcor, Snca, Hacd2, Cacnb3, Khdrbs1, Actr5, Bhlha9, Gpr6, Ednrb, Gpc1, Plxna4, Gatad2b, Ncam2, Dmrta2, Tlcd3b, Ift56, Ss18l1, Mocos, Gtf2i, Manf, Asic2, Dgkg,
Lhx3, Olig1, Erbb3, Sytl4, Kcna1, Nos2, Gcm2, Pdcd6ip, Als2, Chd7, Btaf1, Hsf2, Satb1, Nr2f1, Dhx35, Pcp4, Ift88, Gmnc, Pcgf1, Id3, Arhgef2, Omp, Rps12, Foxp4, Rabgap1,
Bbox1, Phf6, Lhx4, Mmut, Atp6v1b2, Drd1, Dock3, Fgf17, Hif1a, Ccno, Glrb, Rad9a, Hic1, Atxn1, Matr3, Ndufaf8, Ank3, Ap4b1, Eml1, Mgat1, Fyn, Dlx1as, Flnb, Pdhb, Sh3kbp1,
Kif4, Arnt, B4galt1, Map3k12, Thoc6, Kctd13, Kcnq2, Prrc2b, Zfp423, Bola2, Wwox, Ccdc28b, Zc3h14, Bbs2, Lama5, Fkbp11, Ift57, Ovol2, Aspm, Prokr2, Hoxa2, Ipmk, Bad, Mcph1, Ndel1,
Chsy1, Cpe, Trappc9, Tle5, Atxn1l, Dll1, Ctnnal1, Or55b10, Pah, Aff1, Pdpk1, Suz12, Mbp, Ctu1, Nfix, Arx, Svbp, Pak4, Chrd, Limk1, Golga1, Atr, Spag17, Smad2, Sardh,
Atcay, Mafb, Lrp2, Aph1a, Opn4, Uchl5, Egfl8, Ank1, Fezf2, Egr1, Rpl38, Zdhhc13, Dnajc11, Cep290, Mycbp2, Dusp8, Clip2, Mark2, Fbxw8, Ttbk2, Elp2, Kiss1r, Npy2r, Phf8, Tmem263,
Mir582, Kif6, Slc29a3, Hspa4, Dmxl2, Hoxb2, Wbp11, Sema3f, Nrp1, Slc9a1, Gch1, Trim45, Pax5, Rest, Six3, Mcidas, Cntnap1, Cfap206, Itgb8, Rgl1, Slitrk1, Mical1, Gsx1, Il1rapl1, Psap,
Hspg2, Zbtb16, Gnb1l, Slc17a7, Zic2, Met, Polr3gl, Kifbp, Drd2, Bbs4, Prkn, Foxg1, Ppt1, Adam10, Cyfip2, Casp6, Dctn5, Ak9, Ip6k3, Ccdc65, Slc12a5, S1pr1, Mpv17l2, Scrib, Otp,
Sass6, Adcy3, Ehbp1, Epg5, Mcm2, Elp1, Canx, Nos3, Sos1, Tinf2, Trh, Aggf1, Ubb, Ulk4, Capza2, Kcnd3, Arid1a, Inpp5e, Bcl2l11, Cyp26a1, Nr5a1, Dhcr7, Gmppa, Vav2, Plppr4,
Mapk7, Lpin2, Lyst, Cnpy4, Nat8l, Slc31a2, Gbe1, Car1, Socs7, Foxb1, Tbx6, Tcof1, Trappc10, Grhl3, B3glct, Abi2, Cfap52, Atoh1, Wdr62, Tenm2, Cxcr4, Nubp2, Magee2, Tbr1, Pcnp,
Atp1a3, Nog, Trp53, Fbxo45, Lef1, Six6, Bcas3, Gkn2, Trabd2b, Irs2, Urm1, Tlr3, Coro1c, Herc1, Hexb, Dync2li1, Rnf31, Tmem67, Adipor2, Manba, Ccdc40, Slc12a6, Efhc1, Zfp445, Lhx6,
Lmnb1, Zfp24, Tcf7l2, Ntf3, Atox1, Mdk, Atp1a2, Kdm6a, Cdon, Lztfl1, Pqbp1, Trim2, Rps7, Rmdn3, Cc2d1a, Kif5c, Eif4ebp2, Pex5, Wdr81, Sbf1, Dnaaf4, Sox3, Chn1, Nherf1, Cd81,
Serac1, Ppt2, Crybb2, Gli3, Arb2a, Sulf2, Togaram1, Sgce, Hepacam, Tfap2d, Dlg4, Cplx2, F3, Sema3b, Grid2, Stk38l, Nrp2, Nhlrc1, Slc6a4, Taf12, Tg, Draxin, Gnl1, Sox11, Cd40lg,
C3, Arsa, Tubb4b, Auts2, Gm2a, Tulp3, Agtpbp1, Zic5, Mrtfb, Twnk, Cfap45, Tulp4, Cav1, Ino80c, Odad2, Phip, Ndrg4, Cmya5, Msx2, Setd5, Park7, Slc25a18, Aldh2, Bbs5, Etv6,
Prx, Igf1, Il33, Dlg3, Napa, Cr1l, Sumf1, Nodal, Spta1, Usb1, Rims1, Rapgef1, Braf, Ppil6, Chchd1, Hyou1, Cnga3, Ndp, Kirrel3, Astn1, Clock, Ptgis, Myh10, Cplane1, Fhod3,
Clcf1, Mmp25, Lhx1, Eif2b4, Zmym2, Gh, Sp4, Gdpd3, Lep, Dync2i1, Arhgap33, Fgfr2, Rax, Car8, Gm30731, Acer3, Hoxb1, Kirrel2, Slc30a3, Mvp, Lgi1, Pla2g6, App, Ppp3ca, Ccdc88c,
Nos1, Tecr, Ldb1, Smpd1, Cenpa, Ephb4, Map1a, Atp1b3, Tom1l2, Ap5z1, Grin1, Rgs2, Lmx1a, Xpo4, Pcdh9, Slc17a6, Rapgef2, Matcap1, Myo10, Tsku, Unc5c, Intu, Bdnf, Aifm1, Diaph2,
Rfx4, Slc25a19, Pygo2, Id2, Frs2, Il6, Nde1, Peli1, Efna5, Map2, Qars1, Setd2, Ncald, Slitrk4, Cdkn2c, Pikfyve, Tle3, Otof, Dnali1, Zfp212, Slc7a7, Adamts3, Lamp5, Emx2, Ccdc134,
Hmox1, Ctnnbip1, Spp1, Ntrk2, Naglu, Igf2bp1, Klc1, Pcnt, Cst3, Arl2bp, Nsun5, Lats2, Anapc15, Zic4, Ccp110, Cntf, Smurf2, Mkks, Sirt1, Ctnna2, Cers6, Pou3f2, Rem2, Avp, 1700067K01Rik,
Sc5d, Apoe, Smg9, Nlgn4l, Prmt8, Pou3f1, Lhx5, Fgf13, Spast, Rpl10a, Top2b, Sun1, Cacna1a, Gng8, Cacng8, Mecp2, Casp9, Ncor1, Hprt1, Tafa5, Cnr1, Cxcr2, Islr2, Trim71, Camsap3,
Man2c1, Tnnc1, Fgf2, Hdc, Ift43, Foxd1, Cdk5r1, Shank3, Fgfrl1, Man2b1, Fgf10, Tmco1, Cycs, Mir124a-1, Ddhd2, Ghr, Taco1, Tnks, Scn2a, Agtr2, Cdk5, Atrn, Nosip, Sfmbt2, Slc2a1,
Fus, Mlc1, Det1, Sdccag8, Pou3f3, Plxna2, Aff3, C2cd3, Fzd9, Il17rd, Ids, Ubr5, Htra2, Gnas, Fgfr1, Zmynd10, Hsd17b3, Naa10, Sec23a, Kcnj6, Rogdi, Foxq1, Lama2, Cntnap4, Akt1,
Ap3d1, Emx1, Lmo4, Crtac1, Slc25a1, Cyp11b1, Slx4, Ccnf, Rab23, Tspan7, Ak7, Tpst2, Dcx, Uqcc3, Clcc1
